# Mesenchymal Cell Kidney Human

Organism: Homo sapiens
Source: Enrichr library CellMarker 2024
Set type: marker genes of a cell type
Resource: http://bio-bigdata.hrbmu.edu.cn/CellMarker/

Genes (13):
- PITX2 (paired like homeodomain 2)
- PDGFRA (platelet derived growth factor receptor alpha)
- ZEB2 (zinc finger E-box binding homeobox 2)
- PDGFRB (platelet derived growth factor receptor beta)
- ETS1 (ETS proto-oncogene 1, transcription factor)
- HAVCR1 (hepatitis A virus cellular receptor 1)
- COL3A1 (collagen type III alpha 1 chain)
- ZEB1 (zinc finger E-box binding homeobox 1)
- FN1 (fibronectin 1)
- LCN2 (lipocalin 2)
- COL4A1 (collagen type IV alpha 1 chain)
- SNAI1 (snail family transcriptional repressor 1)
- VIM (vimentin)
